cholesteatoma
Xenopus tropicalis, Alliance of Genome Resources disease annotations

A keratosis that is characterized by keratinizing squamous epithelium located in middle ear and/or mastoid, subepithelial connective tissue and by the progressive accumulation of keratin debris with or without surrounding inflammatory reaction.

Identifier: DOID:869
Synonyms: cholesteatomas
Parent terms: is a keratosis
Child terms with annotated genes: cholesteatoma of middle ear (17)
Evidence codes: IEA electronic annotation

Associated genes (12):
- cdkn1a (cyclin-dependent kinase inhibitor 1A): marker via orthology, IEA based on CDKN1A (Hsa)
- ereg (epiregulin): marker via orthology, IEA based on EREG (Hsa)
- hgf (hepatocyte growth factor): marker via orthology, IEA based on HGF (Hsa)
- il1b (interleukin 1 beta): marker via orthology, IEA based on IL1B (Hsa)
- LOC100485927 (toll-like receptor 2 type-2): marker via orthology, IEA based on TLR2 (Hsa)
- LOC105946938 (interleukin-1 beta-like): marker via orthology, IEA based on IL1B (Hsa)
- mmp2 (matrix metallopeptidase 2): marker via orthology, IEA based on MMP2 (Hsa)
- mmp9.2 (matrix metallopeptidase 9 gene 2): marker via orthology, IEA based on MMP9 (Hsa)
- stat4 (signal transducer and activator of transcription 4): marker via orthology, IEA based on STAT4 (Hsa)
- tlr2 (toll like receptor 2): marker via orthology, IEA based on TLR2 (Hsa)
- vegfa (vascular endothelial growth factor A): marker via orthology, IEA based on VEGFA (Hsa)
- vegfb (vascular endothelial growth factor B): marker via orthology, IEA based on VEGFA (Hsa)

Further genes annotated to more specific terms (10):
- fgf2 (fibroblast growth factor 2)
- hif1a (hypoxia inducible factor 1 subunit alpha)
- il1r1 (interleukin 1 receptor type 1 gene 1)
- il6 (interleukin 6)
- LOC100494743 (intercellular adhesion molecule 5)
- LOC100494903 (intercellular adhesion molecule 5)
- mmp1 (matrix metallopeptidase 1)
- rela (RELA proto-oncogene, NF-kB subunit)
- tnf (tumor necrosis factor)
- tp53 (tumor protein p53)
